# combined oxidative phosphorylation deficiency 39

Organism: Homo sapiens
Source: Alliance of Genome Resources disease annotations
Evidence codes: IAGP association of genotype and phenotype

A combined oxidative phosphorylation deficiency that has material basis in homozygous or compound heterozygous mutation in the GFM2 gene on chromosome 5q13.3.

Associated genes (1):
- GFM2 (GTP dependent ribosome recycling factor mitochondrial GFM2): implicated, IAGP

Identifier: DOID:0111475
Synonyms: COXPD39; GFM2-RELATED CONDITION
Parent terms: is a autosomal recessive disease; is a combined oxidative phosphorylation deficiency
